Organism: Caenorhabditis elegans
Source: Alliance of Genome Resources curated wild-type expression

Genes expressed here (8):
- cln-3.1 (Battenin): (Nematoda Life Stage, in situ reporter) PMID:16435200
- elt-2 (Transcription factor elt-2): (Nematoda Life Stage, immunohistochemistry) PMID:9659934; (Nematoda Life Stage, in situ reporter) PMID:9659934
- F53H8.3 (Major facilitator superfamily (MFS) profile domain-containing protein): (Nematoda Life Stage, in situ reporter) PMID:11997343
- K04F10.2 (Protein KATNIP homolog): (Nematoda Life Stage, in situ reporter) PMID:26714646
- nhr-79 (Nuclear hormone receptor family member nhr-79;Nuclear receptor domain-containing protein): (Nematoda Life Stage, in situ reporter) PMID:11997343
- rpl-5 (Large ribosomal subunit protein uL18): (Nematoda Life Stage, in situ reporter) PMID:11997343
- srh-2 (G protein-coupled receptor;Serpentine Receptor, class H): (Nematoda Life Stage, immunohistochemistry) PMID:7781887
- vav-1 (Protein vav;Protein vav-1): (Nematoda Life Stage, in situ reporter) PMID:16213217

Structure: int8R embryonic
Intestinal cell of the eighth intestinal ring, right side.
Identifier: WBbt:0004343
Parent terms: is a intestinal cell
